Organism: Homo sapiens
Source: Harmonizome dataset GO Biological Process Annotations 2015
Set type: biological process

Genes (69):
ADRB1 AGL AKT1 AKT2 ALG1 B3GNT1 B3GNT2 B3GNT3 B3GNT4 B3GNT8 CPS1 CSGALNACT1 CSGALNACT2 EXT1 EXT2 G6PC1 GAA GAL3ST3 GBE1 GCK GNMT GSK3A GSK3B GYG1 GYG2
GYS1 GYS2 HAS1 HAS2 HAS3 IL6ST MANBA MGAM NANS NHLRC1 NR1D1 PCDH12 PER2 PGM1 PGM2 PGM2L1 PGM5 PHKA1 PHKA2 PHKB PHKG1 PHKG2 PPP1CA PPP1CB PPP1CC
PPP1R1A PPP1R2 PPP1R3A PPP1R3B PPP1R3C PPP1R3D PPP1R3E PRKAG2 PRKAG3 PYGB PYGL PYGM RPS27A STK40 TCF7L2 UBA52 UBB UBC UGP2

Gene list: cellular polysaccharide metabolic process
The chemical reactions and pathways involving polysaccharides, polymers of more than 10 monosaccharide residues joined by glycosidic linkages, as carried out by individual cells. (Gene Ontology, GO_0044264)
Link: http://amigo.geneontology.org/amigo/term/GO:0044264
